Relations of Homo sapiens NAPSA in curated interaction databases, through Pathway Commons

NAPSA interacts with ABI1 (HPRD) [PMID 15048123]; ADAMTS1 (BioGRID) [PMID 26186194]; CTSD (IntAct/BioGRID) [PMID 26186194, 28514442, 33961781]; CYFIP2 (HPRD) [PMID 15048123]; GRN (IntAct/BioGRID) [PMID 26186194, 28514442, 33961781]; H4C1 (BioGRID) [PMID 30804502]; H4C11 (BioGRID) [PMID 30804502]; H4C12 (BioGRID) [PMID 30804502]; H4C13 (BioGRID) [PMID 30804502]; H4C14 (BioGRID) [PMID 30804502]; H4C15 (BioGRID) [PMID 30804502]; H4C16 (BioGRID) [PMID 30804502]; H4C2 (BioGRID) [PMID 30804502]; H4C3 (BioGRID) [PMID 30804502]; H4C4 (BioGRID) [PMID 30804502]; H4C5 (BioGRID) [PMID 30804502]; H4C6 (BioGRID) [PMID 30804502]; H4C8 (BioGRID) [PMID 30804502]; H4C9 (BioGRID) [PMID 30804502]; HSPA5 (IntAct/BioGRID) [PMID 26186194, 28514442, 33961781]; IGF2R (BioGRID) [PMID 33961781]; LCE1B (IntAct/BioGRID) [PMID 32296183]; LCE3A (IntAct) [PMID 32296183]; NCAPD3 (IntAct) [PMID 29028794]; NPTX1 (IntAct/BioGRID) [PMID 28514442].
NAPSA interacts with RDH13 (BioGRID) [PMID 26186194]; TAFAZZIN (BioGRID) [PMID 33961781]; WASF2 (HPRD) [PMID 15048123]; YWHAZ (IntAct) [PMID 15161933].